Organism: Homo sapiens
Source: ChEA3 tissue library, pancreas
Content: genes co-expressed with the factor in samples of this tissue

Co-expressed genes (300):
NAP1L1P2, RP11-359H18.2, ZNF733P, MTND5P29, ZNF736P1Y, CDR1, ZNF680P1, BNIP3P8, HNRNPA1P23, RP6-22P16.1, AC078899.3, RP11-561N12.2, ZNF849P, RP11-608O8.2, ST13P3, ZNF519P3, YWHAZP3, CTD-2561J22.2, MTRNR2L4, RP11-613H2.2, MYADML, HNRNPA1P28, SHCBP1L, HNRNPA1P26, HMGB3P14,
RP11-345I18.4, AC004938.5, AC073055.2, RP11-160A9.3, RP11-340I6.5, RPL7AP10, SALL3, RP11-347H15.2, ST13P5, FUCA1P1, RP3-341D10.1, DDX6P2, RP4-791C19.1, CCNL2P1, SHLD2P2, RP11-39C10.1, ZNF723, C16orf54, TPT1P11, SRGAP2B, MYO3B, ZNF92P2, CMB9-14B22.1, MTND5P21, UBTFL11,
RPL7P10, TSPYL1, EIF2S2P5, TUBB4BP7, ST13P4, RP11-163G10.2, SVIL2P, ZNF729, TMEM14EP, WIF1, ZNF285, AKAP17BP, TUBBP2, NPM1P14, RP11-255H23.2, ERHP1, HSP90B3P, TUBBP10, TBR1, UBE2NL, CDKL1, IL5RA, ST13P18, ERVFRD-1, DASS-23B5.1,
AC090453.1, RP11-114M5.1, ZNF72BP, RP4-673D20.6, MTND2P40, SDHCP4, UBTFL9, FMR1, TMEM239, LYPD4, CTD-2538A21.1, AC073264.10, MTND1P14, ENO4, RP11-104C4.6, OR8B7P, OR2H2, FAM110D, NDUFB4P2, SPMIP2, MIR9-1HG, RP11-420K14.1, TNIP3, SLC4A1, INTS6,
RPL22P18, GSTA9P, CTAGE12P, AC011043.2, AC011841.1, RHOXF2B, GTF2IRD2P1, USP44, RP11-488L18.4, RP11-362F19.2, CTD-3233P19.8, HNRNPA1P27, ZNF98, RPS3AP5, AC010733.5, RNASEH2B, RPL7P36, ZNF107, CD3G, RP11-93O17.2, LILRA5, MTND4P26, ABC7-42418200C9.1, RP11-531F16.3, RHD,
DNAJB5P1, ZNF66, GRM3, CCDC148, RP11-43P5.1, SLC35G3, RP11-383G6.4, SULT1A1, CRB1, GCM1, CDC42SE1, SDAD1P2, RP5-928E24.4, PDGFA, MARK2P8, STAR, EMX2, RPGRIP1, RPS3AP46, AC015688.3, CELF5, TPT1P12, NDUFAF4P2, CCNDBP1, SCUBE1,
AICDA, SNX27, ZNF284, BAG4, RPL7AP69, CTD-2062F14.2, RPS2P45, VEZF1P1, HMGN1P14, AC004386.4, GPR85, SLC25A48, RP11-638L3.4, PPP1R2B, OR7E148P, VN1R8P, RP5-994D16.11, EFR3B, RPL23AP19, GBP1P1, BRD7P1, WNT3, CTD-2299E8.1, SLC13A1, RP11-159K7.1,
RP11-480O10.2, IFNL3P1, RP11-266E8.2, PRAMEF17, KIAA0825, AC025263.3, RP5-964H19.2, FARSBP1, SEC63P2, ZNF92, LARP1BP1, CDY7P, PPP1R12BP1, RP11-534I8.1, CIBAR1P1, RP6-159A1.2, TEKT3, MTHFD2P1, UBE2HP1, FGF8, GNAQP1, ERBB4, RPS5P7, RP11-113I24.1, CNR2,
RPL6P21, MTATP8P2, PPM1N, RP11-329N22.2, AC008686.1, RP11-1217F2.22, AK6P2, OR7E55P, RP3-455H14.1, ZNF736P11Y, PSMC1P3, IMPDH1P6, MTND4P13, RP11-66N5.2, CSF2RA, HNRNPA1P47, RP11-350G24.2, TSPY5P, RP11-307L3.2, TTC39C, KRTAP5-4, CYCSP35, OR8B5P, RP11-382J24.2, RP11-503N18.5,
GDPGP1, RP11-703I16.3, NIFKP4, RP11-694O4.1, TTLL5, PGK1P2, MYOG, RPL5P14, OTUD4P1, OR7E35P, LMO3, RP11-472B18.1, HMGB3P5, HSP90AB7P, RP13-383K5.4, HTATSF1P1, AC091493.1, RP11-21G15.1, RP11-342F17.2, SYCP3, MSX1, RP11-548N1.1, KLLN, MS4A10, ARIH1,
PPIAL4G, FGF18, RP11-494M8.1, KIAA1210, PPIL6, ADRB1, OR7E21P, RP11-628J14.1, ZNF93, RPS20P35, RP4-775C13.1, RP11-364M6.1, DCUN1D3, RP11-119F7.3, RP11-309P22.1, MAEL, CT55, PAX1, PRSS3P1, CD47, RP11-631M6.3, DLX6, GPLD1, ZNF578, RP11-354K4.1,
RP11-532L16.1, SRMP2, CSRP3, USF1, PGBD4, BCDIN3D, OPRK1, YWHAQP7, EYA1, RP11-883G10.1, ADNP, RP11-451G4.2, GAPDHP2, RP1-292B18.1, ALG14, CNDP1, RP11-349N19.2, SERBP1P1, AC083899.1, NT5C3AP1, KXD1, RP11-473P24.2, RPS6P21, EEF1A1P31, AC017078.1

Transcription factor: DPF3 (double PHD fingers 3)
